TG(22:1(13Z)/24:1(15Z)/22:2(13Z,16Z))
Homo sapiens, Harmonizome dataset HMDB Metabolites of Enzymes

Link: http://www.hmdb.ca/metabolites/HMDB51653
Set type: metabolite
Association: protein-metabolite associations by manual literature curation
Measurement: association by literature curation

Genes (34):
APOA1 APOA4 APOA5 APOB APOC3 APOE CD36 CEL CES1 CETP CPT1A CPT1B CPT2 DGAT1 DGAT2 LIPA LIPC LIPE LIPF LIPG LPL MGLL MOGAT1 MOGAT2 MOGAT3
MTTP P4HB PLB1 PNLIP PNLIPRP1 PNLIPRP2 PNPLA3 PNPLA4 SLC27A1
